# multiple mitochondrial dysfunctions syndrome 3

Organism: Homo sapiens
Source: GenCC gene-disease validity submissions

Genes (1):
- IBA57 (iron-sulfur cluster assembly factor IBA57): strong (autosomal recessive, Genomics England PanelApp); strong (autosomal recessive, Labcorp Genetics (formerly Invitae)) PMID:23462291 PMID:25609768; supportive (autosomal recessive, Orphanet) PMID:23462291; strong (autosomal recessive, PanelApp Australia) PMID:23462291 PMID:25609768

Identifier: MONDO:0014132
